Module: M15.27 Cell cycle
Species: Homo sapiens
Database: BloodGen3 blood transcription modules
Module aggregate: A6
Method: co-expression across 16 blood transcriptome conditions

Genes (40):
ACBD6, AKIP1, ASPHD2, ATF1, ATMIN, ATP2C1, C12orf43, CASP7, CHST14, DCPH1, DNAAF2, DUS4L, EMC8, FCRLB, GBP3, GFPT1, GTF2H1, IDE, KMO, HS.580229, PAXBP1, PM20D2, RAB40B, RECK, RNLS,
RPS26P10, SDHAP1, SEC24A, SSRP1, STARD3, THUMPD1, TSR3, TUBD1, UAP1, UTRN, VEGFB, WDR33, WEE1, ZNF484, ZNF565
